# positive regulation of Arp2/3 complex-mediated actin nucleation

Organism: Mus musculus
Source: Gene Ontology annotations
Aspect: biological process
Evidence codes: IBA biological aspect of ancestor; IEA electronic annotation; ISO sequence orthology; ISS sequence or structural similarity

Any process that activates or increases the frequency, rate or extent of Arp2/3 complex-mediated actin nucleation.

Genes annotated directly (8):
- Abi2 (abl interactor 2): involved in, ISO
- Brk1 (BRICK1, SCAR/WAVE actin-nucleating complex subunit): involved in, IEA; ISO
- Cyfip1 (cytoplasmic FMR1 interacting protein 1): involved in, IEA; ISO
- Fchsd2 (FCH and double SH3 domains 2): involved in, ISS; IEA; ISO
- Nckap1 (NCK-associated protein 1): involved in, IEA; ISO
- Wasf1 (WASP family, member 1): involved in, IBA; IEA; ISO
- Wasf2 (WASP family, member 2): involved in, IBA
- Wasf3 (WASP family, member 3): involved in, IBA

Identifier: GO:2000601
Synonyms: positive regulation of actin filament branch nucleation; positive regulation of branched actin filament nucleation
Parent terms: is a regulation of Arp2/3 complex-mediated actin nucleation; is a positive regulation of actin nucleation
Regulates: positively regulates Arp2/3 complex-mediated actin nucleation
